Relations of Homo sapiens EGFR in curated interaction databases, through Pathway Commons (part 1 of 3)

EGFR interacts with AAAS (BioGRID) [PMID 24797263]; AAMDC (BioGRID) [PMID 24797263]; AAMP (BioGRID) [PMID 24797263]; AAR2 (BioGRID) [PMID 28515276]; AASDH (BioGRID) [PMID 28065597]; ABCA1 (BioGRID) [PMID 28065597]; ABCC3 (IntAct/BioGRID) [PMID 35384245]; ABCD3 (BioGRID) [PMID 24797263]; ABCE1 (IntAct/BioGRID) [PMID 31980649]; ABCF2 (BioGRID) [PMID 24797263]; ABI1 (IntAct/BioGRID) [PMID 35384245, 35839699]; ABI2 (IntAct/BioGRID) [PMID 35384245]; ABL1 (IntAct/BioGRID) [PMID 7678409, 16273093, 24658140, 25402006, 31980649]; ABL2 (IntAct/BioGRID) [PMID 16273093, 24658140, 25402006, 31980649]; ABLIM1 (IntAct/BioGRID) [PMID 31585087, 35384245]; ABLIM3 (BioGRID) [PMID 25754235]; ACACA (BioGRID) [PMID 24797263]; ACACB (BioGRID) [PMID 28065597]; ACADSB (BioGRID) [PMID 24797263]; ACADVL (IntAct) [PMID 34591642]; ACBD3 (IntAct/BioGRID) [PMID 35384245]; ACO2 (IntAct/BioGRID) [PMID 34591612]; ACOT9 (BioGRID) [PMID 23956138, 24797263]; ACP1 (BioGRID) [PMID 24797263]; ACSL3 (IntAct) [PMID 24189400].
EGFR interacts with ACTA1 (BioGRID/HPRD) [PMID 1808202, 26320552]; ACTA2 (BioGRID) [PMID 19531499]; ACTB (IntAct/BioGRID) [PMID 22366308, 31980649]; ACTN4 (IntAct/BioGRID) [PMID 24658140, 25402006, 26320552, 31980649]; ACTR2 (BioGRID) [PMID 24797263]; ADAM10 (BioGRID) [PMID 35384245]; ADAMTS1 (BioGRID) [PMID 35384245]; ADAR (BioGRID) [PMID 24797263]; ADD2 (IntAct/BioGRID) [PMID 35384245]; ADORA1 (BioGRID) [PMID 25661317]; ADRM1 (IntAct/BioGRID) [PMID 20029029, 31980649]; AFDN (BioGRID) [PMID 34079125]; AFG3L2 (BioGRID) [PMID 24797263]; AGER (IntAct/DIP) [PMID 16954185]; AGFG1 (IntAct/BioGRID) [PMID 34761192, 35384245]; AGO2 (IntAct/DIP) [PMID 23636329]; AGTPBP1 (BioGRID) [PMID 28065597]; AGTR1 (HPRD) [PMID 12522132]; AHCYL1 (IntAct/BioGRID) [PMID 35384245]; AHCYL2 (IntAct/BioGRID) [PMID 35384245]; AHNAK (IntAct/BioGRID) [PMID 20029029, 24189400, 31980649]; AHSA1 (IntAct/BioGRID) [PMID 20029029, 31980649]; AHSG (BioGRID) [PMID 28065597]; AIFM1 (BioGRID) [PMID 24797263]; AIP (IntAct/BioGRID) [PMID 20029029, 31980649].
EGFR interacts with AK4 (BioGRID) [PMID 24797263]; AKAP12 (IntAct/BioGRID) [PMID 20029029, 31980649]; AKAP17A (BioGRID) [PMID 28065597]; AKT1 (IntAct/BioGRID) [PMID 18662999, 24658140, 25402006, 31980649]; AKT2 (BioGRID) [PMID 24797263]; AKTIP (BioGRID) [PMID 25151576, 27535835]; ALAS2 (BioGRID) [PMID 28065597]; ALCAM (IntAct/BioGRID/HPRD) [PMID 16799092]; ALDH3A2 (IntAct/BioGRID) [PMID 23956138, 35384245]; ALDH3B1 (BioGRID) [PMID 25754235]; ALDH7A1 (BioGRID) [PMID 28065597]; ALDOA (IntAct/BioGRID) [PMID 20029029, 31980649]; AMH (HPRD) [PMID 8596488]; AMPH (IntAct/BioGRID) [PMID 27956147]; ANK2 (IntAct/BioGRID) [PMID 35384245]; ANK3 (IntAct/BioGRID) [PMID 35384245]; ANKFY1 (BioGRID) [PMID 34761192]; ANKRD13A (BioGRID) [PMID 22298428, 23956138, 31985874]; ANKRD13B (BioGRID) [PMID 22298428]; ANKRD13D (BioGRID) [PMID 22298428]; ANKS1A (IntAct/BioGRID) [PMID 16273093, 24658140, 25402006, 31980649, 35384245]; ANKS1B (IntAct/BioGRID) [PMID 16273093]; ANLN (BioGRID) [PMID 31586073]; ANO5 (IntAct/BioGRID) [PMID 24189400]; ANXA1 (IntAct/BioGRID/HPRD) [PMID 15581623, 20029029, 24189400, 31980649, 36736316].
EGFR interacts with ANXA11 (IntAct/BioGRID) [PMID 34591612]; ANXA2 (IntAct/BioGRID) [PMID 25136068, 26320552, 35384245]; ANXA5 (IntAct/BioGRID) [PMID 34591612]; AOPEP (IntAct/BioGRID) [PMID 24412244]; AP1B1 (IntAct/BioGRID) [PMID 24189400, 24797263, 35384245]; AP1G1 (BioGRID) [PMID 23956138, 24797263]; AP1G2 (IntAct/BioGRID) [PMID 23956138, 35384245]; AP1M1 (BioGRID) [PMID 23956138, 24797263]; AP1M2 (BioGRID) [PMID 23956138, 25754235]; AP1S1 (BioGRID) [PMID 23956138, 24797263]; AP1S2 (BioGRID) [PMID 24797263]; AP2A1 (IntAct/BioGRID) [PMID 7534311, 12577067, 20029029, 23956138, 24189400, 24797263 and 3 more]; AP2A2 (IntAct/BioGRID) [PMID 8548289, 23956138, 24189400, 24797263, 31959764, 35384245]; AP2B1 (IntAct/BioGRID) [PMID 7534311, 12577067, 23956138, 24189400, 24797263, 35384245]; AP2M1 (IntAct/BioGRID) [PMID 20029029, 23956138, 24067654, 24189400, 24797263, 25754235 and 4 more]; AP2S1 (IntAct/BioGRID) [PMID 12577067, 24189400, 24797263, 25754235, 35384245]; AP3D1 (BioGRID) [PMID 24797263]; AP3M1 (BioGRID) [PMID 24797263]; AP3S1 (BioGRID) [PMID 24797263]; APBA3 (IntAct/BioGRID) [PMID 16273093]; APBB1 (IntAct/BioGRID) [PMID 16273093]; APBB2 (IntAct/BioGRID) [PMID 16273093, 24658140, 25402006, 31980649]; APBB3 (IntAct/BioGRID) [PMID 16273093]; APEX1 (IntAct/BioGRID) [PMID 24780295, 28065597]; API5 (BioGRID) [PMID 28065597].
EGFR interacts with APOB (IntAct/BioGRID) [PMID 24189400, 28065597]; APP (IntAct/BioGRID) [PMID 24658140, 25402006, 31980649]; APPL1 (IntAct/BioGRID) [PMID 16273093, 35384245]; APPL2 (IntAct/BioGRID) [PMID 35384245]; APRT (BioGRID) [PMID 24797263]; AR (BioGRID/HPRD) [PMID 12534934, 15288768, 15305378, 18358509]; ARC (BioGRID) [PMID 35384245]; AREG (IntAct/DIP/BioGRID/HPRD) [PMID 8663535, 10085134, 28988771]; ARF4 (BioGRID/HPRD) [PMID 12446727]; ARF5 (IntAct) [PMID 31585087]; ARF6 (IntAct/BioGRID) [PMID 20029029, 24797263, 31980649, 34079125, 35844135]; ARFGEF1 (BioGRID) [PMID 23956138]; ARFGEF3 (BioGRID) [PMID 23956138]; ARHGAP1 (IntAct/BioGRID) [PMID 24797263, 35384245]; ARHGAP29 (BioGRID) [PMID 28065597]; ARHGAP32 (BioGRID) [PMID 12446789]; ARHGEF12 (BioGRID) [PMID 16565089]; ARHGEF2 (BioGRID) [PMID 24797263]; ARHGEF5 (IntAct/BioGRID) [PMID 23956138, 25754235, 35384245]; ARHGEF7 (IntAct/BioGRID) [PMID 24658140, 25402006, 31980649]; ARL1 (BioGRID) [PMID 23956138, 24797263]; ARL13B (BioGRID) [PMID 35384245]; ARL14 (BioGRID) [PMID 35844135]; ARL4C (BioGRID) [PMID 35844135]; ARMC6 (BioGRID) [PMID 24797263].
EGFR interacts with ARMC8 (IntAct/BioGRID) [PMID 23956138, 24189400]; ARMCX5 (BioGRID) [PMID 28065597]; ARPC5 (IntAct) [PMID 20029029, 31980649]; ARRB1 (IntAct/BioGRID) [PMID 24658140, 25402006, 31980649]; ARRB2 (IntAct/BioGRID) [PMID 24658140, 25402006, 31980649]; ASNS (BioGRID) [PMID 24797263]; ATAD1 (BioGRID) [PMID 24797263]; ATAD3B (IntAct/BioGRID) [PMID 24797263, 35384245]; ATF1 (BioGRID) [PMID 24780295]; ATF7IP2 (BioGRID) [PMID 28065597]; ATG16L1 (BioGRID) [PMID 37689310]; ATG9A (IntAct) [PMID 37100772]; ATIC (IntAct/BioGRID) [PMID 20029029, 31980649]; ATP1A1 (IntAct/BioGRID/HPRD) [PMID 16799092, 24797263, 28065597, 35681168]; ATP1B1 (IntAct/BioGRID/HPRD) [PMID 16799092]; ATP1B3 (BioGRID) [PMID 35384245]; ATP2A2 (IntAct/BioGRID) [PMID 15657067, 23956138, 24189400, 35384245]; ATP2B1 (BioGRID) [PMID 24797263]; ATP2B4 (IntAct/BioGRID) [PMID 24189400]; ATP5F1A (IntAct/BioGRID) [PMID 24189400, 24797263]; ATP5F1B (IntAct) [PMID 15657067]; ATP5F1C (IntAct/BioGRID/HPRD) [PMID 16169070, 19531499]; ATP5MG (BioGRID) [PMID 24797263]; ATP5PB (BioGRID) [PMID 24797263]; ATP6V1H (BioGRID) [PMID 23956138, 24797263].
EGFR interacts with ATR (BioGRID) [PMID 23956138]; ATXN10 (IntAct/BioGRID) [PMID 15657067, 23956138, 25754235]; ATXN2 (BioGRID) [PMID 18602463]; ATXN7L3B (BioGRID) [PMID 24797263]; AURKA (IntAct) [PMID 23520446]; AXL (IntAct/BioGRID) [PMID 25873175, 27775700, 35022314]; B3GNT3 (BioGRID) [PMID 33961781]; B4GALT1 (BioGRID) [PMID 23583406]; BABAM2 (IntAct/BioGRID) [PMID 24780295]; BAG2 (BioGRID) [PMID 23956138]; BAG3 (BioGRID) [PMID 35384245]; BAG5 (BioGRID) [PMID 25754235, 28065597]; BAIAP2 (IntAct/BioGRID) [PMID 24189400, 24658140, 25402006, 31980649, 35384245]; BAIAP2L1 (IntAct/BioGRID) [PMID 35384245]; BASP1 (IntAct/BioGRID) [PMID 34591612]; BBC3 (IntAct/BioGRID) [PMID 20153921]; BBS10 (BioGRID) [PMID 28065597]; BCAP31 (BioGRID) [PMID 31588230]; BCAR1 (IntAct) [PMID 15657067]; BCAR3 (IntAct/BioGRID) [PMID 15657067, 22973453]; BCCIP (BioGRID) [PMID 24797263]; BCLAF1 (BioGRID) [PMID 18271526, 24797263, 28065597]; BECN1 (IntAct) [PMID 24034250]; BIRC2 (BioGRID) [PMID 23972990]; BIRC3 (BioGRID) [PMID 23972990].
EGFR interacts with BLK (IntAct/BioGRID) [PMID 16273093, 22973453, 24658140, 25402006, 31980649]; BLM (BioGRID) [PMID 24797263]; BLNK (BioGRID) [PMID 22973453]; BMX (IntAct/BioGRID) [PMID 16273093]; BPTF (BioGRID) [PMID 28065597]; BRAF (HPRD) [PMID 11278445]; BRCA1 (BioGRID) [PMID 34591612]; BRD2 (BioGRID) [PMID 31444232]; BRD3 (BioGRID) [PMID 31444232]; BRD4 (BioGRID) [PMID 31444232]; BRICD5 (BioGRID) [PMID 33961781]; BRK1 (IntAct/BioGRID) [PMID 35384245]; BTAF1 (BioGRID) [PMID 28065597]; BTBD18 (BioGRID) [PMID 28065597]; BTC (DIP/HPRD) [PMID 9528863, 9662041]; BTNL2 (BioGRID) [PMID 33961781]; BUB3 (BioGRID) [PMID 23956138]; BZW1 (BioGRID) [PMID 24797263]; BZW2 (BioGRID) [PMID 23956138]; C11orf52 (BioGRID) [PMID 34079125]; C1orf198 (IntAct/BioGRID) [PMID 35384245]; C2orf49 (BioGRID) [PMID 28065597]; C6orf120 (BioGRID) [PMID 24797263]; CACHD1 (BioGRID) [PMID 35384245]; CALD1 (BioGRID) [PMID 36736316].
EGFR interacts with CALM1 (BIND/IntAct/BioGRID/HPRD) [PMID 9425043, 11853560, 12153558, 12359306, 14960328, 16793002 and 5 more]; CALM2 (BIND/IntAct/BioGRID/HPRD) [PMID 9425043, 11853560, 12153558, 12359306, 14960328, 16793002 and 6 more]; CALM3 (BIND/IntAct/BioGRID/HPRD) [PMID 9425043, 11853560, 12153558, 12359306, 14960328, 16793002 and 5 more]; CALR (BioGRID) [PMID 24797263]; CALU (BioGRID) [PMID 22939629]; CAMK2A (HPRD) [PMID 1309762]; CAMK2G (HPRD) [PMID 1309762]; CAMLG (IntAct/BioGRID/HPRD) [PMID 12919676, 24658140, 25402006, 31980649]; CAND2 (IntAct/BioGRID) [PMID 25754235, 35384245]; CANX (IntAct/BioGRID) [PMID 24189400, 24797263, 25754235, 28065597]; CAP2 (BioGRID) [PMID 24797263]; CAPN7 (IntAct) [PMID 24953135]; CAPRIN1 (BioGRID) [PMID 28065597]; CARS2 (BioGRID) [PMID 24797263]; CASP1 (BioGRID/HPRD) [PMID 11226410]; CAV1 (IntAct/DIP/BioGRID/HPRD) [PMID 9374534, 10781609, 12354760, 12388423, 15273741, 15657067 and 11 more]; CAV2 (IntAct/BioGRID/HPRD) [PMID 15273741, 16799092, 24658140, 25402006, 31980649]; CAV3 (BioGRID/HPRD) [PMID 9374534]; CAVIN1 (IntAct/DIP/BioGRID) [PMID 18776048, 23956138]; CBL (BIND/IntAct/DIP/BioGRID/HPRD) [PMID 7478580, 7592693, 7657591, 7782294, 8662998, 8665853 and 113 more]; CBLB (IntAct/DIP/BioGRID/HPRD) [PMID 10086340, 10635327, 11375397, 12218189, 12577067, 15657067 and 12 more]; CBLC (BioGRID/HPRD) [PMID 10362357, 10571044, 22888118, 29945960, 31959764]; CBR1 (IntAct/BioGRID) [PMID 20029029, 31980649]; CBX2 (BioGRID) [PMID 28065597]; CBY1 (BioGRID) [PMID 28065597].
EGFR interacts with CCAR2 (IntAct) [PMID 24189400]; CCDC146 (BioGRID) [PMID 28065597]; CCDC25 (IntAct/BioGRID) [PMID 35384245]; CCDC47 (BioGRID) [PMID 24797263]; CCDC50 (BioGRID) [PMID 16803894]; CCDC6 (BioGRID) [PMID 24658140, 25402006, 28460442]; CCDC60 (BioGRID) [PMID 28065597]; CCDC88A (BioGRID) [PMID 15882442, 25187647, 35384245]; CCN2 (BioGRID) [PMID 23175185]; CCPG1 (BioGRID) [PMID 35384245]; CD109 (BioGRID) [PMID 25724945]; CD1B (BioGRID) [PMID 33961781]; CD2AP (BioGRID) [PMID 12672817]; CD300LB (BioGRID) [PMID 28065597]; CD44 (BIND/BioGRID/HPRD) [PMID 11606076, 12093135, 15597342, 16565089, 23265944, 35384245]; CD58 (BioGRID) [PMID 28065597]; CD59 (IntAct/BioGRID) [PMID 12577067]; CD81 (IntAct/BioGRID) [PMID 30024968, 32900848]; CD82 (BioGRID/HPRD) [PMID 10985391]; CDC25A (BioGRID/HPRD) [PMID 11912208]; CDC25C (IntAct/BioGRID) [PMID 24658140, 25402006, 31980649]; CDC34 (BioGRID) [PMID 32114396]; CDC37 (IntAct/BioGRID) [PMID 12471035, 23956138, 24189400, 25036637, 31980649, 35384245]; CDC42 (BioGRID) [PMID 31871319]; CDCA3 (IntAct/BioGRID) [PMID 35384245].
EGFR interacts with CDCP1 (IntAct) [PMID 15657067]; CDH1 (BIND/IntAct/BioGRID/HPRD) [PMID 10969083, 14681060, 24189400, 24658140, 25241761, 25402006 and 2 more]; CDH16 (BioGRID) [PMID 33961781]; CDH2 (BioGRID) [PMID 19033391]; CDH5 (BioGRID) [PMID 24658140, 25402006]; CDIPT (BioGRID) [PMID 24797263]; CDK1 (IntAct/BioGRID) [PMID 15657067, 18271526, 23956138, 24658140, 25402006, 31980649]; CDK13 (BioGRID) [PMID 28065597]; CDK5 (BioGRID) [PMID 24797263]; CDK5RAP3 (IntAct/BioGRID) [PMID 35384245]; CEACAM1 (HPRD) [PMID 15467833]; CEBPB (BioGRID/HPRD) [PMID 12095417]; CEBPZ (BioGRID) [PMID 24797263]; CEMIP2 (BioGRID) [PMID 28065597]; CEND1 (IntAct/BioGRID) [PMID 20029029, 31980649]; CENPL (BioGRID) [PMID 28065597]; CEP104 (BioGRID) [PMID 28065597]; CEP170 (BioGRID) [PMID 28065597]; CERS2 (BioGRID) [PMID 24797263]; CES4A (BioGRID) [PMID 28065597]; CFL1 (IntAct/BioGRID) [PMID 20029029, 24658140, 31980649]; CFTR (IntAct/BioGRID) [PMID 26618866, 36012204]; CGRRF1 (BioGRID) [PMID 31801577]; CHCHD3 (BioGRID) [PMID 24797263]; CHD5 (IntAct) [PMID 24658140, 31980649].
EGFR interacts with CHD6 (BioGRID) [PMID 28065597]; CHIA (IntAct) [PMID 18824549]; CHMP2B (IntAct/BioGRID) [PMID 35384245]; CHMP4A (BioGRID) [PMID 23477725]; CHPF2 (BioGRID) [PMID 35384245]; CIMAP1D (BioGRID) [PMID 18271526]; CIP2A (BioGRID) [PMID 23956138, 25754235]; CIRBP (BioGRID) [PMID 28065597]; CISH (IntAct/BioGRID) [PMID 16273093, 24658140, 25402006, 31980649]; CKAP2 (BioGRID) [PMID 24797263]; CKAP4 (IntAct/BioGRID) [PMID 15657067, 25754235]; CKMT1A (BioGRID) [PMID 28065597]; CKMT1B (BioGRID) [PMID 28065597]; CLCC1 (IntAct/BioGRID) [PMID 35384245]; CLCN5 (BioGRID) [PMID 24780295]; CLDN4 (BioGRID) [PMID 36237976]; CLEC12B (BioGRID) [PMID 33961781]; CLIC4 (IntAct/BioGRID) [PMID 34591612]; CLNK (IntAct/BioGRID) [PMID 16273093]; CLPP (BioGRID) [PMID 24797263]; CLPX (BioGRID) [PMID 24797263]; CLTA (IntAct/BioGRID/HPRD) [PMID 16799092]; CLTC (BioGRID) [PMID 35614042]; CLTCL1 (IntAct/BioGRID/HPRD) [PMID 16799092]; CLU (BioGRID) [PMID 24797263].
EGFR interacts with CMSS1 (BioGRID) [PMID 24797263]; CMTM8 (IntAct/HPRD) [PMID 16263120]; CNBP (BioGRID) [PMID 28065597]; CNKSR2 (IntAct/BioGRID) [PMID 27956147]; CNNM3 (BioGRID) [PMID 35384245]; CNOT9 (BioGRID) [PMID 20878056]; CNP (BioGRID) [PMID 24797263]; CNPY3 (BioGRID) [PMID 28065597]; CNTF (BioGRID) [PMID 28065597]; CNTN2 (IntAct/BioGRID) [PMID 20029029, 31980649]; COA3 (BioGRID) [PMID 28065597]; COBLL1 (IntAct/BioGRID) [PMID 35384245]; COCH (BioGRID) [PMID 35384245]; COG1 (BioGRID) [PMID 23956138]; COG4 (BioGRID) [PMID 23956138]; COG5 (BioGRID) [PMID 23956138]; COG6 (BioGRID) [PMID 23956138]; COG7 (BioGRID) [PMID 23956138]; COL17A1 (IntAct/BioGRID) [PMID 24189400]; COL1A1 (BioGRID) [PMID 28065597]; COL1A2 (BioGRID) [PMID 28065597]; COL9A3 (IntAct/BioGRID) [PMID 20029029, 31980649]; COPA (BioGRID) [PMID 24797263]; COPS4 (BioGRID) [PMID 32904620]; COQ8A (BioGRID) [PMID 24797263].
EGFR interacts with CORO1C (IntAct/BioGRID) [PMID 31980649]; CPNE8 (IntAct/BioGRID) [PMID 35384245]; CPVL (BioGRID) [PMID 24797263]; CRCT1 (BioGRID) [PMID 28065597]; CRK (BIND/IntAct/BioGRID/HPRD) [PMID 9617486, 9642287, 10595738, 11278445, 16273093, 16729043 and 5 more]; CRKL (IntAct/BioGRID) [PMID 16729043, 18271526, 23397142, 24658140, 25402006, 25754235 and 1 more]; CSE1L (IntAct/BioGRID) [PMID 15657067, 23956138, 28065597, 35384245]; CSK (BIND/IntAct/BioGRID) [PMID 16729043, 24658140, 24797263, 25402006, 31980649]; CSNK1A1 (BioGRID) [PMID 24797263]; CSNK2A1 (BioGRID) [PMID 24797263]; CSRP1 (IntAct/BioGRID) [PMID 20029029, 31980649]; CSTA (IntAct/BioGRID) [PMID 24189400]; CSTF3 (BioGRID) [PMID 28065597]; CTBP1 (BioGRID) [PMID 24797263]; CTBP2 (BioGRID) [PMID 24797263]; CTCFL (BioGRID) [PMID 28065597]; CTDSPL (IntAct/BioGRID) [PMID 27880917]; CTNNA1 (IntAct/BioGRID) [PMID 15657067, 24189400, 25241761, 35384245, 37381005]; CTNNA2 (IntAct/BioGRID) [PMID 24189400]; CTNNB1 (IntAct/BioGRID/HPRD) [PMID 9233779, 9535896, 11950845, 24189400, 35384245]; CTNND1 (IntAct/BioGRID/HPRD) [PMID 9535896, 14996911, 15657067, 24189400, 24658140, 24797263 and 4 more]; CTNND2 (BioGRID) [PMID 29629558]; CTSB (BioGRID) [PMID 35384245]; CTSD (BioGRID) [PMID 28065597]; CTTN (IntAct/BioGRID) [PMID 24658140, 24797263, 25402006, 31980649].
EGFR interacts with CUL4A (BioGRID) [PMID 32235678]; CUL4B (BioGRID) [PMID 24797263]; CXADR (BioGRID) [PMID 34079125]; CYFIP1 (IntAct/BioGRID) [PMID 35384245]; CYFIP2 (IntAct/BioGRID) [PMID 35384245]; CYLC2 (IntAct/BioGRID) [PMID 24412244]; CYLD (BioGRID) [PMID 28572092, 35384245]; CYS1 (BioGRID) [PMID 28065597]; DAB2 (IntAct/BioGRID) [PMID 35384245]; DARS1 (BioGRID) [PMID 23956138]; DAZL (BioGRID) [PMID 28065597]; DBR1 (IntAct/BioGRID) [PMID 24189400]; DCBLD2 (BioGRID) [PMID 25061874]; DCN (BioGRID/HPRD) [PMID 9988678, 12105206]; DCTN1 (BioGRID) [PMID 36736316]; DCTN2 (IntAct/BioGRID) [PMID 20029029, 31980649]; DDB1 (IntAct) [PMID 31585087]; DDX17 (IntAct/BioGRID) [PMID 27956147]; DDX20 (BioGRID) [PMID 23956138]; DDX47 (BioGRID) [PMID 24797263]; DDX5 (IntAct/BioGRID) [PMID 28065597, 31980649]; DDX53 (BioGRID) [PMID 28152297]; DDX60 (BioGRID) [PMID 18271526]; DEFA1 (IntAct/BioGRID) [PMID 28514442]; DEFA1B (IntAct/BioGRID) [PMID 28514442].
EGFR interacts with DEGS1 (HPRD) [PMID 9188692]; DERL1 (BioGRID) [PMID 23306155]; DGKA (BioGRID) [PMID 25754235]; DHCR24 (BioGRID) [PMID 24797263]; DHFR (BioGRID) [PMID 28065597]; DHFR2 (BioGRID) [PMID 33961781]; DHRS2 (BioGRID) [PMID 25754235]; DHRS7B (BioGRID) [PMID 24797263]; DHX16 (BioGRID) [PMID 28065597]; DHX38 (BioGRID) [PMID 28065597]; DHX9 (IntAct/BioGRID) [PMID 24780295]; DIAPH1 (IntAct/BioGRID) [PMID 27956147]; DICER1 (DIP) [PMID 23636329]; DIMT1 (BioGRID) [PMID 24797263]; DIP2A (BioGRID) [PMID 28065597]; DIP2B (IntAct/BioGRID) [PMID 35384245]; DIRAS3 (BioGRID) [PMID 34079125]; DIS3 (BioGRID) [PMID 24797263]; DIXDC1 (BioGRID) [PMID 28065597]; DLG5 (IntAct/BioGRID) [PMID 35384245]; DNAAF5 (BioGRID) [PMID 23956138, 24797263]; DNAH7 (BioGRID) [PMID 28065597]; DNAH8 (BioGRID) [PMID 28065597]; DNAJA1 (IntAct/BioGRID) [PMID 15657067, 23956138, 24797263]; DNAJA2 (IntAct/BioGRID) [PMID 15657067, 23956138, 24189400, 24797263].
EGFR interacts with DNAJA3 (IntAct/BioGRID) [PMID 15657067, 23698466, 23956138, 24797263]; DNAJB11 (IntAct/BioGRID) [PMID 24189400, 24797263, 35384245]; DNAJB12 (BioGRID) [PMID 23956138]; DNAJC10 (IntAct/BioGRID) [PMID 31980649, 35384245]; DNAJC11 (BioGRID) [PMID 24797263]; DNAJC13 (IntAct/BioGRID) [PMID 21510942, 28065597]; DNAJC16 (BioGRID) [PMID 25754235, 35384245]; DNAJC3 (BioGRID) [PMID 35384245]; DNAJC4 (IntAct/BioGRID) [PMID 20029029, 31980649]; DNAJC5 (BioGRID) [PMID 33957083]; DNAJC7 (BioGRID) [PMID 25754235]; DNM1L (BioGRID) [PMID 24797263]; DNM2 (BioGRID) [PMID 24797263, 25754235]; DOCK10 (BioGRID) [PMID 28065597]; DOCK4 (BioGRID) [PMID 18271526, 25754235]; DOK1 (IntAct/BioGRID) [PMID 24658140, 25402006, 31980649]; DOK2 (BioGRID/HPRD) [PMID 10508618]; DOK3 (IntAct/BioGRID) [PMID 27956147]; DOK4 (IntAct/BioGRID) [PMID 16273093]; DOK5 (IntAct/BioGRID) [PMID 16273093]; DOK6 (IntAct/BioGRID) [PMID 16273093]; DOP1A (BioGRID) [PMID 28065597]; DOP1B (BioGRID) [PMID 23956138]; DPEP3 (BioGRID) [PMID 28065597]; DPM1 (BioGRID) [PMID 24797263].
EGFR interacts with DPP4 (BioGRID) [PMID 28065597]; DRD2 (BioGRID) [PMID 28065597]; DSC2 (IntAct/BioGRID) [PMID 35384245]; DSG2 (IntAct/BioGRID) [PMID 24797263, 35384245]; DTNA (IntAct/BioGRID) [PMID 35384245]; DTX2 (BioGRID) [PMID 35198878]; DUSP14 (BioGRID) [PMID 28065597]; DUSP18 (BioGRID) [PMID 28065597]; DUSP19 (IntAct/BioGRID) [PMID 28065597]; DUSP3 (BioGRID) [PMID 1281549]; DYNC1H1 (IntAct/BioGRID) [PMID 20029029, 31980649]; DYNC1LI1 (BioGRID) [PMID 24797263]; DYRK3 (BioGRID) [PMID 28065597]; E2F4 (BioGRID) [PMID 28065597]; ECPAS (BioGRID) [PMID 24797263]; EDEM1 (BioGRID) [PMID 28065597]; EDF1 (IntAct/BioGRID) [PMID 35384245]; EEA1 (IntAct) [PMID 22971756, 24597955]; EEF1A1 (IntAct/BioGRID) [PMID 15657067, 23956138]; EEF1B2 (BioGRID) [PMID 24797263]; EEF1G (IntAct/BioGRID) [PMID 20029029, 28065597, 31980649]; EFCAB3 (BioGRID) [PMID 28065597]; EFNB1 (IntAct) [PMID 15657067]; EGF (BIND/IntAct/DIP/BioGRID/HPRD) [PMID 1856216, 2790960, 3494473, 8413296, 8420971, 8639530 and 27 more]; EGLN1 (IntAct/BioGRID) [PMID 35384245].
EGFR interacts with EHBP1 (IntAct/BioGRID) [PMID 35384245]; EHD1 (BioGRID) [PMID 24797263]; EHD4 (BioGRID) [PMID 24797263]; EIF1AY (BioGRID) [PMID 28065597]; EIF2AK2 (BioGRID) [PMID 24797263]; EIF2B1 (BioGRID) [PMID 24797263, 25754235]; EIF2B2 (BioGRID) [PMID 23956138, 24797263]; EIF2B3 (IntAct/BioGRID) [PMID 15657067, 23956138, 24797263, 25754235]; EIF2B4 (BioGRID) [PMID 24797263, 25754235]; EIF2B5 (BioGRID) [PMID 23956138, 24797263]; EIF3B (BioGRID) [PMID 28065597]; EIF3F (BioGRID) [PMID 24797263]; EIF3K (BioGRID) [PMID 24797263]; EIF3M (BioGRID) [PMID 24797263]; EIF4B (BioGRID) [PMID 28065597]; EIF4EBP1 (IntAct/BioGRID) [PMID 35384245]; EIF4G2 (BioGRID) [PMID 24797263, 28065597]; EIF5B (BioGRID) [PMID 28065597]; ELF3 (HPRD) [PMID 1651322]; ELMO2 (BioGRID) [PMID 25754235]; ELP1 (BioGRID) [PMID 24797263]; ELP4 (BioGRID) [PMID 28065597]; EMC3 (BioGRID) [PMID 24797263]; EMD (IntAct/BioGRID) [PMID 20937808, 24797263, 28065597, 35384245]; EML6 (BioGRID) [PMID 28065597].
EGFR interacts with ENGASE (IntAct) [PMID 24189400]; ENO1 (IntAct/BioGRID) [PMID 34591612, 34606626, 34627260]; EPB41 (HPRD) [PMID 1647028]; EPB41L1 (IntAct/BioGRID) [PMID 35384245]; EPB41L2 (BioGRID) [PMID 28065597]; EPGN (IntAct) [PMID 28988771]; EPHA2 (IntAct/BioGRID/HPRD) [PMID 15657067, 24797263, 35384245]; EPHB4 (IntAct) [PMID 15657067]; EPN1 (BioGRID) [PMID 15701692, 19054389, 21226813]; EPN2 (IntAct/BioGRID) [PMID 35384245]; EPPK1 (HPRD) [PMID 12577067]; EPRS1 (BioGRID) [PMID 23956138]; EPS15 (IntAct/BioGRID/HPRD) [PMID 9049247, 15701692, 16429130, 16499958, 19109251, 21226813 and 2 more]; EPS8 (IntAct/BioGRID/HPRD) [PMID 7532293, 7791787, 11408594, 24658140, 25402006, 31980649 and 1 more]; ERBB2 (BIND/IntAct/DIP/BioGRID/HPRD) [PMID 1346931, 7531698, 7797556, 8665853, 9461599, 10233167 and 29 more]; ERBB3 (IntAct/DIP/BioGRID/HPRD) [PMID 10527633, 10572067, 17148612, 18803307, 21278786, 22439932 and 6 more]; ERBB4 (IntAct/BioGRID/HPRD) [PMID 10572067, 16061658, 23153581, 25140053, 25315821, 35384245]; ERBIN (IntAct/BioGRID) [PMID 35384245]; ERCC1 (IntAct/BioGRID) [PMID 24780295]; ERCC2 (IntAct/BioGRID) [PMID 24780295]; ERCC4 (IntAct/BioGRID) [PMID 24780295]; EREG (IntAct/BioGRID/HPRD) [PMID 9419975, 28988771, 36202915]; ERO1B (BioGRID) [PMID 35384245]; ERRFI1 (IntAct/DIP/BioGRID/HPRD) [PMID 11843178, 15556944, 18046415, 18271526, 18776048, 19531499 and 12 more]; ESR1 (IntAct/BioGRID/HPRD) [PMID 11887937, 17284441, 20935677, 28065597].
EGFR interacts with ESR2 (IntAct/BioGRID) [PMID 21951318]; ESRRB (BioGRID) [PMID 24189400]; ESYT1 (IntAct/BioGRID) [PMID 35384245]; ETF1 (BioGRID) [PMID 24797263]; EWSR1 (BioGRID) [PMID 24797263]; EXOC2 (IntAct) [PMID 25594178]; EXOC3 (IntAct/BioGRID) [PMID 23956138, 25594178]; EXOC4 (IntAct/BioGRID) [PMID 23956138, 25594178]; EXOC5 (BioGRID) [PMID 23956138]; EXOC6 (BioGRID) [PMID 23956138]; EXOC6B (BioGRID) [PMID 23956138]; EXOC7 (IntAct/BioGRID) [PMID 23956138, 25594178, 25754235]; EXOC8 (IntAct/BioGRID) [PMID 23956138, 25594178]; EXOSC3 (BioGRID) [PMID 28065597]; EXT2 (BioGRID) [PMID 35384245]; EYS (BioGRID) [PMID 28065597]; EZR (IntAct/BioGRID/HPRD) [PMID 1382070, 24658140, 31980649, 35384245]; FABP5 (IntAct) [PMID 24189400]; FADS2 (BioGRID) [PMID 24797263]; FAF2 (BioGRID) [PMID 24797263]; FAH (IntAct/BioGRID) [PMID 20029029, 31980649]; FAM131B (BioGRID) [PMID 24797263, 35384245]; FAM135A (IntAct/BioGRID) [PMID 35384245]; FAM171A1 (IntAct/BioGRID) [PMID 35384245]; FAM171A2 (IntAct/BioGRID) [PMID 35384245].
EGFR interacts with FAM186A (BioGRID) [PMID 28065597]; FAM20C (BioGRID) [PMID 32149426]; FAM66E (BioGRID) [PMID 28065597]; FAM83G (BioGRID) [PMID 35384245]; FAM98A (BioGRID) [PMID 24797263]; FANCC (IntAct/BioGRID) [PMID 24412244]; FANCD2 (IntAct/BioGRID) [PMID 35384245]; FANCI (IntAct/BioGRID) [PMID 35384245]; FAR1 (IntAct/BioGRID) [PMID 24797263, 35384245]; FARSA (BioGRID) [PMID 24797263]; FAS (HPRD) [PMID 12586732]; FBL (BioGRID) [PMID 24797263]; FBLN7 (BioGRID) [PMID 28065597]; FBN2 (BioGRID) [PMID 35384245]; FBXL2 (BioGRID) [PMID 34635651]; FBXO2 (BioGRID) [PMID 33961781]; FBXO25 (BioGRID) [PMID 23940030]; FBXO6 (BioGRID) [PMID 22268729, 23956138]; FCHO2 (IntAct/BioGRID) [PMID 35384245]; FDFT1 (BioGRID) [PMID 23956138]; FDPS (BioGRID) [PMID 23956138]; FEN1 (IntAct/BioGRID) [PMID 24780295]; FER (BioGRID/HPRD) [PMID 7623846, 18271526]; FERMT2 (IntAct/BioGRID) [PMID 35384245]; FES (IntAct/BioGRID) [PMID 16273093, 22973453].
EGFR interacts with FGD5 (BioGRID) [PMID 33762435]; FGFR3 (BioGRID) [PMID 10347170]; FGR (IntAct/BioGRID) [PMID 24658140, 25402006, 31980649]; FHL1 (IntAct/BioGRID) [PMID 35384245]; FHL2 (IntAct/BioGRID) [PMID 15657067, 29321665]; FKBP4 (IntAct/BioGRID) [PMID 20029029, 31980649]; FKBP5 (IntAct/BioGRID) [PMID 25036637, 34591612]; FKBP8 (IntAct/BioGRID) [PMID 20029029, 31980649]; FLOT1 (BioGRID) [PMID 34079125]; FLOT2 (IntAct/BioGRID) [PMID 24797263, 35384245, 36470425]; FN1 (IntAct/BioGRID) [PMID 20029029]; FN3KRP (BioGRID) [PMID 24797263]; FNBP1 (IntAct/BioGRID) [PMID 35384245]; FOS (BIND/IntAct/BioGRID) [PMID 15950906, 25241761, 31444232]; FOXO3 (BioGRID) [PMID 28065597]; FRAT2 (IntAct/BioGRID) [PMID 24412244]; FRK (IntAct/BioGRID) [PMID 24658140, 25402006, 31980649]; FRS2 (IntAct/BioGRID/HPRD) [PMID 11278445, 12974390, 35384245]; FTSJ3 (IntAct/BioGRID) [PMID 35384245]; FUS (IntAct/BioGRID) [PMID 24780295]; G3BP1 (BioGRID) [PMID 28065597]; GAB1 (IntAct/BioGRID/HPRD) [PMID 9890893, 10648629, 10913131, 11432805, 18271526, 19401591 and 6 more]; GAB2 (IntAct) [PMID 16253990, 19172738, 31585087]; GABARAPL2 (IntAct/BioGRID) [PMID 20029029, 31980649]; GABRA2 (IntAct/BioGRID) [PMID 35384245].
EGFR interacts with GABRA3 (BioGRID) [PMID 28065597]; GAPDH (IntAct/BioGRID/HPRD) [PMID 16799092, 20029029, 23956138, 24658140, 25402006, 31980649]; GBF1 (BioGRID) [PMID 23956138, 28065597]; GCLM (BioGRID) [PMID 24797263]; GCN1 (BioGRID) [PMID 23956138]; GEMIN4 (BioGRID) [PMID 23956138, 35384245]; GEMIN6 (BioGRID) [PMID 23956138]; GGA1 (BioGRID) [PMID 29358589]; GGA2 (BioGRID) [PMID 29358589, 30578931]; GGA3 (IntAct/BioGRID) [PMID 29358589, 35384245]; GGCT (IntAct) [PMID 24189400]; GGH (BioGRID) [PMID 35384245]; GIGYF2 (BioGRID) [PMID 28065597]; GJA1 (BioGRID) [PMID 34079125]; GJB1 (BioGRID) [PMID 30401746]; GJD3 (BioGRID) [PMID 34079125]; GLUL (BioGRID) [PMID 28065597]; GNAI1 (BioGRID) [PMID 29520106]; GNAI2 (HPRD) [PMID 11286993]; GNAI3 (BioGRID) [PMID 19401591, 25187647]; GNAS (BioGRID) [PMID 11185568, 24797263]; GNB2 (BioGRID) [PMID 24797263]; GOLGB1 (BioGRID) [PMID 28065597]; GOLM1 (IntAct) [PMID 27569582]; GOPC (IntAct/BioGRID) [PMID 35384245].
EGFR interacts with GORASP2 (IntAct/BioGRID) [PMID 35384245]; GOT1 (IntAct/BioGRID) [PMID 20029029, 31980649]; GPATCH2 (BioGRID) [PMID 28065597]; GPATCH8 (BioGRID) [PMID 28065597]; GPM6B (IntAct/BioGRID) [PMID 20029029, 31980649]; GPNMB (IntAct/DIP/BioGRID) [PMID 26751287]; GPR149 (BioGRID) [PMID 28065597]; GPRIN1 (IntAct/BioGRID) [PMID 35384245]; GPRIN3 (IntAct/BioGRID) [PMID 35384245]; GPS1 (IntAct) [PMID 24189400]; GRAP2 (IntAct/BioGRID) [PMID 22973453, 24658140, 25402006, 31980649]; GRB10 (BIND/IntAct/BioGRID/HPRD) [PMID 9006901, 9506989, 24658140, 25402006, 31980649]; GRB14 (BioGRID/HPRD) [PMID 8647858]; GRB2 (BIND/IntAct/DIP/BioGRID/HPRD) [PMID 1322798, 7506413, 7510700, 7518560, 7527043, 7592693 and 70 more]; GRB7 (BioGRID/HPRD) [PMID 9710451, 22973453, 34718347]; GRID1 (BioGRID) [PMID 28065597]; GRIK4 (BioGRID) [PMID 28065597]; GRIN2B (BioGRID) [PMID 30298963]; GRK2 (IntAct/BioGRID/HPRD) [PMID 15620700, 18463167, 28579429]; GRM4 (IntAct/BioGRID) [PMID 28065597, 31585087]; GRN (BioGRID) [PMID 24797263]; GSDME (BioGRID) [PMID 23956138]; GSN (IntAct) [PMID 20029029, 31980649]; GSPT1 (IntAct/BioGRID) [PMID 35384245]; GSTK1 (BioGRID) [PMID 24797263].